Organism: Homo sapiens
Source: miEAA, NPInter mature

microRNAs (19):
hsa-miR-129-5p, hsa-miR-6835-3p, hsa-miR-129-2-3p, hsa-miR-193b-3p, hsa-miR-4770, hsa-miR-665, hsa-miR-130a-3p, hsa-miR-502-5p, hsa-miR-377-3p, hsa-miR-339-5p, hsa-miR-330-3p, hsa-miR-143-3p, hsa-miR-6088, hsa-miR-135b-5p, hsa-miR-331-3p, hsa-miR-501-3p, hsa-miR-149-3p, hsa-miR-216a-3p, hsa-miR-328-3p

microRNA set: C1orf85
